pituitary gonadotropin complex (GO:0061696)
Homo sapiens, miEAA, GO Annotations indirect mature

microRNAs (1):
- hsa-miR-335-5p
